# ammonium channel activity

Organism: Xenopus tropicalis
Source: Gene Ontology annotations
Aspect: molecular function
Evidence codes: IBA biological aspect of ancestor; IEA electronic annotation

Enables the energy-independent facilitated diffusion of ammonium through a transmembrane aqueous pore or channel.

Genes annotated directly (2):
- aqp1 (aquaporin 1 (Colton blood group)): enables, IBA
- rhbg (Rh family B glycoprotein): enables, IEA

Genes annotated directly: enables, IEA; IBA (4):
rhag, rhagl, rhcg, rhd

Identifier: GO:0008519
Parent terms: is a channel activity
